# GOBP_POSITIVE_REGULATION_OF_GLIAL_CELL_MIGRATION

Organism: Mus musculus
Source: MSigDB 2026.2.Mm, GO biological process

positive regulation of glial cell migration

Members (15):
Lrp1, Cx3cl1, Crkl, Fgf9, Ntm, Grin1, Fubp1, Cx3cr1, Ptprz1, Trem2, Csf1, P2ry12, Ccr2, Tiam1, P2rx4

Exact source: GO:1903977
